# negative regulation of cell adhesion involved in sprouting angiogenesis

Organism: Homo sapiens
Source: Gene Ontology annotations
Aspect: biological process
Evidence codes: IGI genetic interaction

Any process that stops, prevents or reduces the frequency, rate or extent of cell adhesion involved in sprouting angiogenesis.

Genes annotated directly (1):
- SEMA6A (semaphorin 6A): involved in, IGI with RNAcentral:URS000059311D_9606 (results in movement of mononuclear cell of bone marrow) PMID:24177325

Identifier: GO:0106089
Parent terms: is a negative regulation of cell adhesion; is a negative regulation of sprouting angiogenesis
Regulates: negatively regulates cell adhesion involved in sprouting angiogenesis
